Disease: congenital myopathy 8
Species: Rattus norvegicus
Database: Rat Genome Database disease ontology annotations
Description: A congenital myopathy that is characterized by hypotonia and delayed motor development apparent from infancy or childhood, resulting in difficulties walking or loss of ambulation within the first few decades and that has material basis in heterozygous mutation in the ACTN2 gene on chromosome 1q43. Heterozygous mutation in the ACTN2 gene can also cause distal myopathy-6 (MPD6), which shows later onset and is less severe.
Identifier: DOID:0081342
Synonyms: CMYO8; CMYP8; Congenital Myopathy with Structured Cores and Z-Line Abnormalities; MSCD; MULTIPLE STRUCTURED CORE DISEASE; MYOCOZ
Parent terms: is a autosomal dominant disease; is a congenital myopathy
Evidence codes: ISO sequence orthology

Genes annotated directly (1):
- Actn2 (actinin alpha 2): ISO from OMIM; ISO from ClinVar PMID:14567970
